primary ovarian insufficiency 16
Danio rerio, Alliance of Genome Resources disease annotations

A primary ovarian insufficiency that is characterized by onset of amenorrhea early in the fourth decade of life, accompanied by elevated follicle-stimulating hormone levels and low estradiol levels and that has material basis in heterozygous mutation in the BNC1 gene on chromosome 15q25.

Identifier: DOID:0080873
Synonyms: genetic non-acquired premature ovarian failure; POF16; premature ovarian failure 16
Parent terms: is a autosomal dominant disease; is a primary ovarian insufficiency
Evidence codes: IEA electronic annotation

Associated genes (1):
- bnc1 (basonuclin zinc finger protein 1): implicated via orthology, IEA based on BNC1 (Hsa), Bnc1 (Mmu)
